# Methemoglobinemia, Alpha-Globin Type

Organism: Homo sapiens
Source: Rat Genome Database disease ontology annotations
Evidence codes: IAGP association of genotype and phenotype

Genes annotated directly (1):
- HBA1 (hemoglobin subunit alpha 1): IAGP from OMIM; IAGP from ClinVar PMID:10477710; IAGP from ClinVar PMID:12403490; 1 more

Identifier: DOID:9001201
Synonyms: ERYTHREMIA, ALPHA-GLOBIN TYPE; methemoglobinemia, alpha type
Parent terms: is a methemoglobinemia
